adenine binding
Sus scrofa, Gene Ontology annotations

Binding to adenine, a purine base.

Identifier: GO:0002055
Synonyms: 6-aminopurine binding
Parent terms: is a purine nucleobase binding
Aspect: molecular function
Evidence codes: IBA biological aspect of ancestor; IEA electronic annotation

Genes annotated directly (1):
- APRT (adenine phosphoribosyltransferase): enables, IBA; IEA
